Organism: Homo sapiens
Source: miEAA, miRTarBase mature

microRNAs (1):
- hsa-miR-335-5p

microRNA set: NAPSB
